Organism: Homo sapiens
Source: Gene Ontology annotations
Aspect: molecular function
Evidence codes: IDA direct assay; TAS traceable author statement

Genes annotated directly (1):
- BPHL (biphenyl hydrolase like): enables, IDA PMID:18256025; IDA PMID:32196348; TAS

GO term: alpha-amino-acid esterase activity
Catalysis of the reaction: an alpha-amino acid ester + H2O = an alpha-amino acid + an alcohol.
Identifier: GO:0047658
Synonyms: a-amino-acid esterase activity
Parent terms: is a carboxylic ester hydrolase activity
